Gene set: 16116475-Table1
Species: Homo sapiens
Database: Harmonizome dataset GeneSigDB Published Gene Signatures
Study: PMID:16116475
Link: http://genesigdb.org/genesigdb/signaturedetail.jsp?signatureId=16116475-Table1
Set type: PubMedID
Association: gene-PubMedID associations by PubMedID of publication reporting gene signature
Measurement: association by data aggregation

Genes (57):
FOXO3, FANCG, PSMG1, EXOSC4, KLHL21, PCLAF, DLG1, GPD1L, RNF114, RRM2, BST2, CELSR2, SS18, CARD8, GNPAT, LY6E, INSIG1, SMC1A, RUNX3, PARP2, ARRB2, SNRPD1, P4HB, NDUFS8, NINJ1,
OPTN, COX7B, HSPA13, CHD1, CILK1, PPP1CA, RSRC2, ARL1, PEX1, LRPAP1, DDB2, CCL5, MID1, PPIB, PYCR1, INO80B, BCL3, PTPRN2, ALCAM, LSM3, EIF4E, EBAG9, PRKCSH, HERPUD1, RFC4,
MFAP1, POLR2K, TTF2, CREG1, PNPLA6, EEF1D, MBNL1
